Gene set: protein DNA interaction variant WBPhenotype:0001372
Species: Caenorhabditis elegans
Database: WormEnrichr library Phenotypes WormBase 2018
Set type: genes associated with a phenotype

Genes (11):
wrm-1, lin-54, daf-2, sam-4, nhr-86, egl-38, sptf-3, ddl-1, ddl-2, clpp-1, spg-7
